# Elevated fecal sodium

Organism: Homo sapiens
Source: Human Phenotype Ontology gene annotations

An elevated concentration of sodium in feces.

Genes with this phenotype in their diseases (1):
- SLC9A3 (solute carrier family 9 member A3): congenital secretory sodium diarrhea 8 (OMIM:616868, 6/7)

Identifier: HP:0032484
Synonyms: Elevated faecal sodium
Parent terms: is a Abnormal stool composition
